HB25 binding targets (part 3 of 3)
Arabidopsis thaliana, Plant Cistrome DAP-seq (O'Malley et al. 2016)

Family: ZFHD
Product: homeobox protein 25
GEO sample: GSM1925741
Assay: DAP-seq on native, methylated leaf genomic DNA
Peaks: 25748
Target rule: peak summit from 1,000 bp upstream to 200 bp downstream of the gene start

Genes with a peak near their start, continued:
AT5G45910, AT5G45920, AT5G45990, AT5G46010, AT5G46040, AT5G46080, AT5G46090, AT5G46100, AT5G46140, AT5G46150, AT5G46160, AT5G46190, AT5G46220, AT5G46295, AT5G46320, AT5G46325, AT5G46530, AT5G46550, AT5G46560, AT5G46600, AT5G46780, AT5G46810, AT5G46840, AT5G46870, AT5G46900,
AT5G46910, AT5G46960, AT5G46990, AT5G47020, AT5G47050, AT5G47060, AT5G47070, AT5G47150, AT5G47160, AT5G47290, AT5G47300, AT5G47310, AT5G47390, AT5G47430, AT5G47435, AT5G47480, AT5G47490, AT5G47510, AT5G47550, AT5G47620, AT5G47635, AT5G47700, AT5G47710, AT5G47730, AT5G47740,
AT5G47890, AT5G47940, AT5G47980, AT5G48050, AT5G48060, AT5G48110, AT5G48140, AT5G48175, AT5G48220, AT5G48270, AT5G48310, AT5G48385, AT5G48430, AT5G48460, AT5G48465, AT5G48470, AT5G48490, AT5G48510, AT5G48515, AT5G48550, AT5G48560, AT5G48590, AT5G48605, AT5G48655, AT5G48657,
AT5G48660, AT5G48700, AT5G48730, AT5G48740, AT5G48860, AT5G48900, AT5G48960, AT5G48970, AT5G48980, AT5G49200, AT5G49210, AT5G49215, AT5G49250, AT5G49260, AT5G49370, AT5G49440, AT5G49530, AT5G49540, AT5G49600, AT5G49610, AT5G49680, AT5G49870, AT5G49900, AT5G49990, AT5G50020,
AT5G50040, AT5G50090, AT5G50130, AT5G50220, AT5G50230, AT5G50330, AT5G50350, AT5G50360, AT5G50361, AT5G50370, AT5G50410, AT5G50420, AT5G50423, AT5G50801, AT5G50830, AT5G50840, AT5G50880, AT5G50890, AT5G50915, AT5G51000, AT5G51010, AT5G51030, AT5G51105, AT5G51250, AT5G51260,
AT5G51310, AT5G51340, AT5G51380, AT5G51400, AT5G51490, AT5G51520, AT5G51560, AT5G51580, AT5G51610, AT5G51650, AT5G51740, AT5G51770, AT5G51845, AT5G51880, AT5G51890, AT5G51910, AT5G51930, AT5G51950, AT5G51960, AT5G52020, AT5G52050, AT5G52070, AT5G52130, AT5G52140, AT5G52150,
AT5G52160, AT5G52270, AT5G52280, AT5G52410, AT5G52420, AT5G52480, AT5G52490, AT5G52500, AT5G52530, AT5G52580, AT5G52610, AT5G52650, AT5G52670, AT5G52720, AT5G52730, AT5G52740, AT5G52750, AT5G52760, AT5G52770, AT5G52815, AT5G52820, AT5G52840, AT5G52901, AT5G52930, AT5G53010,
AT5G53070, AT5G53090, AT5G53100, AT5G53110, AT5G53140, AT5G53144, AT5G53205, AT5G53380, AT5G53410, AT5G53420, AT5G53486, AT5G53490, AT5G53500, AT5G53588, AT5G53590, AT5G53592, AT5G53610, AT5G53620, AT5G53670, AT5G53730, AT5G53780, AT5G53790, AT5G53830, AT5G53900, AT5G54100,
AT5G54130, AT5G54145, AT5G54148, AT5G54150, AT5G54165, AT5G54200, AT5G54220, AT5G54320, AT5G54350, AT5G54360, AT5G54370, AT5G54375, AT5G54400, AT5G54410, AT5G54420, AT5G54480, AT5G54520, AT5G54531, AT5G54540, AT5G54560, AT5G54569, AT5G54620, AT5G54630, AT5G54750, AT5G54790,
AT5G54870, AT5G55040, AT5G55050, AT5G55055, AT5G55056, AT5G55100, AT5G55180, AT5G55210, AT5G55220, AT5G55340, AT5G55350, AT5G55410, AT5G55430, AT5G55440, AT5G55507, AT5G55560, AT5G55580, AT5G55660, AT5G55750, AT5G55780, AT5G55855, AT5G55856, AT5G55860, AT5G55893, AT5G55900,
AT5G55950, AT5G55960, AT5G56020, AT5G56040, AT5G56200, AT5G56220, AT5G56240, AT5G56260, AT5G56350, AT5G56390, AT5G56400, AT5G56420, AT5G56430, AT5G56530, AT5G56670, AT5G56850, AT5G57035, AT5G57060, AT5G57070, AT5G57123, AT5G57391, AT5G57400, AT5G57410, AT5G57610, AT5G57625,
AT5G57670, AT5G57747, AT5G57770, AT5G57820, AT5G57830, AT5G58000, AT5G58005, AT5G58390, AT5G58510, AT5G58520, AT5G58530, AT5G58540, AT5G58620, AT5G58680, AT5G58830, AT5G58900, AT5G58920, AT5G59000, AT5G59020, AT5G59050, AT5G59055, AT5G59100, AT5G59110, AT5G59230, AT5G59350,
AT5G59360, AT5G59410, AT5G59450, AT5G59480, AT5G59530, AT5G59662, AT5G59670, AT5G59732, AT5G59770, AT5G59790, AT5G59930, AT5G59990, AT5G60090, AT5G60142, AT5G60250, AT5G60260, AT5G60310, AT5G60335, AT5G60370, AT5G60380, AT5G60390, AT5G60460, AT5G60470, AT5G60553, AT5G60615,
AT5G60650, AT5G60710, AT5G60720, AT5G60730, AT5G60760, AT5G60805, AT5G60945, AT5G60964, AT5G61190, AT5G61240, AT5G61280, AT5G61290, AT5G61330, AT5G61340, AT5G61345, AT5G61370, AT5G61390, AT5G61400, AT5G61450, AT5G61570, AT5G61590, AT5G61660, AT5G61670, AT5G61680, AT5G61720,
AT5G61835, AT5G61865, AT5G61970, AT5G61997, AT5G62110, AT5G62240, AT5G62260, AT5G62280, AT5G62290, AT5G62300, AT5G62350, AT5G62360, AT5G62370, AT5G62510, AT5G62560, AT5G62620, AT5G62650, AT5G62760, AT5G62770, AT5G62780, AT5G62800, AT5G62830, AT5G62890, AT5G63070, AT5G63145,
AT5G63150, AT5G63170, AT5G63230, AT5G63250, AT5G63260, AT5G63270, AT5G63280, AT5G63290, AT5G63300, AT5G63350, AT5G63460, AT5G63620, AT5G63630, AT5G63640, AT5G63700, AT5G63710, AT5G63740, AT5G63905, AT5G63940, AT5G63990, AT5G64030, AT5G64110, AT5G64250, AT5G64320, AT5G64341,
AT5G64342, AT5G64343, AT5G64420, AT5G64460, AT5G64480, AT5G64572, AT5G64650, AT5G64690, AT5G64710, AT5G64730, AT5G64816, AT5G64870, AT5G64880, AT5G64910, AT5G65040, AT5G65100, AT5G65166, AT5G65170, AT5G65240, AT5G65290, AT5G65320, AT5G65340, AT5G65360, AT5G65370, AT5G65440,
AT5G65470, AT5G65480, AT5G65533, AT5G65535, AT5G65540, AT5G65575, AT5G65590, AT5G65609, AT5G65650, AT5G65660, AT5G65687, AT5G65820, AT5G65880, AT5G65900, AT5G65925, AT5G65990, AT5G66050, AT5G66150, AT5G66220, AT5G66230, AT5G66370, AT5G66390, AT5G66650, AT5G66658, AT5G66710,
AT5G66780, AT5G66816, AT5G66817, AT5G66820, AT5G66910, AT5G66940, AT5G67050, AT5G67130, AT5G67170, AT5G67220, AT5G67245, AT5G67340, AT5G67390, AT5G67455, AT5G67460, AT5G67490, AT5G67540, AT5G67610, AT5G67620, AT5G67630, AT5MAT, ATA27, ATAF2, ATATH8, ATB BETA,
ATB' BETA, ATBCAT-5, ATBETAFRUCT4, ATCRT1, ATCS, ATCSA-1, ATCSLB05, ATCTH, ATDOF4.2, ATE2F2, ATERDJ2A, ATERDJ3B, ATG13, ATG18H, ATG6, ATG8E, ATG8F, ATG8G, ATGA2OX3, ATH13, AtHB23, ATHXK4, AtIPCS2, ATK3, ATL15,
ATL3, ATL4, ATL6, ATL8, AtLEA4-1, ATM, ATM1, ATM2, ATMAP4K ALPHA1, ATMDAR2, ATML1, ATMS1, AtMYB103, ATN1, ATNTT2, ATOZI1, ATP-PRT1, ATPI4K ALPHA, ATPK7, ATPMEPCRC, AtPOT1b, ATR1, ATR2, ATRER1A, ATS1,
ATS2, AtS40-3, ATSAC1, ATSERAT3;1, ATSIK, ATSYP24, ATSYTF, ATTPPA, ATX1, ATXR2, ATXR5, AUD1, AUF2, AUG3, AUG6, AUL1, AUR1, AVA-P2, AVP1, AXL, AXR3, AXS1, AXS2, AZG1, AZI1,
B160, B70, BAC2, BAM1, BAM2, BAM4, BAM7, BAP1, BAP2, BARS1, BAS1, BAT1, BAT5, BBD1, BBX12, BBX14, BBX19, BBX21, BBX27, BBX28, BBX29, BBX31, BBX8, BCA4, BCA6,
BCAT3, BCAT4, BCAT7, BCB, BEE3, BEH2, BEH3, BEL1, BEN1, BETA-OHASE 1, BETA-OHASE 2, BETA-TIP, BETA-VPE, BETAG4, BG1, BG3, BG5, BGAL1, BGAL12, BGAL2, BGAL3, BGAL4, BGAL5, BGAL7, BGAL8,
BGL2, BGLU1, BGLU16, BGLU18, BGLU21, BGLU22, BGLU25, BGLU27, BGLU28, BGLU3, BGLU31, BGLU32, BGLU35, BGLU4, BGLU40, BGLU43, BGLU45, BGLU46, BGLU7, bHLH093, BHLH101, bHLH104, bHLH34, bHLH38, bHLH39,
BIA1, BIM1, BIN2, BIN4, BIO1, BIP1, BIP2, BIP3, BIR1, BLH1, BLH2, BLH5, BLH6, BLH8, BME3, BMY2, BNQ2, BNQ3, BON1, BON2, BON3, BOP1, BOP2, BOR1, BOR4,
BOU, BPA1, BPC3, BPEp, BPM2, BPM4, BPM6, BPS1, BRC1, BRCA2(IV), BRCC36A, BRD4, BRH1, BRI1, BRK1, BRL1, BRL2, BRL3, BRM, BRS1, BRU6, BSK2, BSK3, BSL1, BSL3,
BST1, BSU1, BT3, BT5, BTR1L, BTS, BUB3.1, BUD2, BXL1, BXL2, BXL3, BZIP17, bZIP23, BZIP25, BZIP27, bZIP4, bZIP42, bZIP44, bZIP48, bZIP58, bZIP6, BZIP60, bZIP68, bZIP7, bZIP75,
BZIP9, BZS1, c-NAD-MDH2, CA2, CAB2, CAC2, CAD6, CAF1, CAF1b, CAL, CALS1, CAM3, CAM4, CAM5, CAM6, Cand2, Cand3, Cand7, Cand8, CARA, CARB, CASP, CASP1, CASP2, CAT1,
CAT2, CAT3, CAT6, CAT7, CAX1, CAX5, CBF1, CBL1, CBL8, CBL9, CBP60G, CCB3, CCB4, CCC1, CCD7, CCP2, CCR2, CCR3, CCS, CCS52A2, CDA1, CDC20.2, CDC20.3, CDC48, CDEF1,
CDF2, CDG1, CDKB1;2, CDPK2, CDPK9, CDT1A, CEL5, CEP1, CEP2, CERK1, CES, CESA1, CESA10, CESA2, CESA6, CESA9, CGLD27, CH1, CHIA, CHIL, CHR4, CHR40, CHR5, CHX15, CHX18,
CHX2, CHX20, CHX23, CHX26, CHX27, CHX9, CIA2, cICDH, CID10, CID11, CID12, CID3, CID4, CID6, CID7, CIL, CIP4.1, CIP7, CIPK12, CIPK13, CIPK19, CIPK22, CIPK23, CIPK25, CIPK26,
CIPK4, CIPK7, CIPK8, CKB1, CKI1, ckl12, CKL13, ckl8, CKS, CKX2, CKX3, CKX4, CLA1, CLASP, CLC-A, CLE11, CLE12, CLE14, CLE17, CLE18, CLE2, CLE21, CLE22, CLE3, CLE4,
CLE40, CLE41, CLE6, CLE8, CLO4, CLPB2, CLPP4, CLPP6, CLPR4, CLPS3, CLS, CM1, CM3, CML23, CML38, CML42, CML43, CMPG2, CMT2, CNBT1, CNGC1, CNGC12, CNGC15, CNGC16, CNGC17,
CNGC18, CNX1, CNX7, COBL10, COBL5, COBL6, COBL7, COBL8, COI1, COPT1, COPT2, COPT4, COPT6, COR15B, COR27, COR314-TM2, CORI3, COV1, COW1, CP1, CP5, CPC, CPD, CPFTSY, cpHsc70-2,
CPI1, CPK1, CPK14, CPK15, CPK21, CPK22, CPK23, CPK25, CPK27, CPK29, CPK30, CPK4, CPK5, CPK6, CPL3, CPN60A, CPR1, CPR5, CPSF160, cPT5, cPT8, cPT9, CPZ, CRC, CRCK2,
CRCK3, CRF1, CRF11, CRF2, CRF5, CRF6, CRK, CRK11, CRK13, CRK23, CRK25, CRK3, CRK37, CRK39, CRK4, CRK42, CRLK1, CRP4, CRR28, CRR4, CRS1, CS26, CSA1, CSDP1, CSI1,
CSLA11, CSLA14, CSLB01, CSLB02, CSLB06, CSLC04, CSLC12, CSLC6, CSLD4, CSLD5, CSLD6, CSLG3, CSN5B, CSN6B, CSTF77, CSY3, CSY5, CTF2B, CTL2, CTR1, CuAO1, CUL2, CUL4, CVL1, CVP2,
CW14, cwINV4, cwINV6, CXE12, CXE16, CXE18, CXIP4, CYB-1, CYC3B, CYCA1;1, CYCA2;3, CYCA3;3, CYCA3;4, CYCB1;3, CYCB1;5, CYCB2;1, CYCD1;1, CYCD2;1, CYCD3;2, CYCD3;3, CYCD5;1, CYCD6;1, CYCD7;1, CYCJ18, CYCP3;2,
CYCP4;1, CYCP4;2, CYCP4;3, CYN, CYP38, CYP702A1, CYP702A2, CYP702A5, CYP705A12, CYP705A24, CYP705A32, CYP705A5, CYP705A8, CYP706A7, CYP707A2, CYP707A3, CYP708A1, CYP708A2, CYP710A1, CYP710A3, CYP710A4, CYP714A1, CYP714A2, CYP715A1, CYP716A2,
CYP718, CYP71A12, CYP71A13, CYP71A20, CYP71A23, CYP71A25, CYP71B11, CYP71B14, CYP71B19, CYP71B2, CYP71B20, CYP71B21, CYP71B25, CYP71B29, CYP71B30P, CYP71B37, CYP71B8, CYP71B9, CYP724A1, CYP72A14, CYP72A9, CYP72C1, CYP76C1, CYP76C3, CYP76C5,
CYP76C7, CYP77B1, CYP78A5, CYP78A8, CYP78A9, CYP79A2, CYP79A3P, CYP79B2, CYP79B3, CYP79C2, CYP81D3, CYP81D6, CYP81F3, CYP81F4, CYP81K2, CYP82C3, CYP82C4, CYP82G1, CYP86A2, CYP86A7, CYP86C1, CYP89A2, CYP89A3, CYP89A6, CYP89A9,
CYP90D1, CYP94B1, CYP94C1, CYP94D1, CYP96A10, CYP96A4, CYP96A9, CYP97A3, CYP97B3, CYS2, CYSD2, D27, DA1, DABB1, DAD2, DAF1, DAR4, DAR7, DAU2, DAW1, DAYSLEEPER, DBP1, DCP1, DCP2, DCP5-L,
DD18, DDI1, DEAR3, DEG12, DEG14, DEG16, DEG2, DEG4, DEG6, DEG7, DEG9, DEK1, DEL2, DEL3, DELTA-VPE, DER1, DES1, DFC, DFL1, DFR, DGK2, DGK3, DGK5, DGK6, DGL,
DGL1, DHAR2, DHDPS2, DHNAT2, DIM1A, DIM1B, DIN11, DIR5, DIR6, DIS1, DiT2.2, DJ1F, DL1B, DL1C, DL1D, DLAH, DME, DML1, DML2, DML3, DMR6, DMT2, DND1, DNF, dNK,
DNMT2, DOF2, DOF4.3, DOF4.4, DOF4.5, DOF4.7, DOG1, DOT1, DPB, DPB2, DPMS2, DR4, DRB2, DRD1, DREB1A, DREB2A, DREB2B, DRIP1, DRIP2, DRL1, DRM2, DRNL, DRP3A, DRP4C, DRT100,
DSEL, DTA2, DTX1, DTX35, DUF6, DUF9, DVL21, DWA2, DWA3, DXPS1, DXR, E1 ALPHA, E12A11, EARLI1, EB1B, EBF2, EBS, EC1.1, EC1.2, EC1.3, EC1.4, EC1.5, ECA2, ECHIA, ECP63,
ECR1, ECT8, ECT9, EDA11, EDA16, EDA18, EDA24, EDA35, EDA39, EDA40, EDA5, EDE1, EDF3, EDL2, EDR2, EDS16, EDS5, EER5, EFE, EFS, EGL3, EGY1, EHD2, EIF2 ALPHA, EIF2 BETA,
EIF3A, EIF3B-2, EIF4E, eIF6A, eIFiso4G2, EIL3, EIN2, EIN3, EIR1, ELF4-L2, ELF4-L3, ELIP1, ELP, ELP1, ELP6, EMB1025, EMB1030, EMB1075, EMB1135, emb1138, emb1211, emb1273, emb1345, emb1379, EMB140,
emb1441, EMB1467, emb1507, emb1644, EMB1674, EMB1873, EMB1895, EMB2083, EMB2453, emb2734, emb2739, EMB2745, EMB2763, EMB2765, EMB2816, EMB3006, EMB3010, EMB3011, EMB3113, EMB3123, EMB3127, EMB3129, EMB3135, EMB3141, EMB976,
EML1, EML2, EMS1, ENH1, ENODL1, ENODL12, ENP, ENT6, EOL1, EP3, EPF1, EPS1, ERD10, ERD14, ERD2, ERD2B, ERD5, ERD7, ERF1, ERF10, ERF11, ERF13, ERF2, ERF38, ERF4,
ERF53, ERF6, ERF71, ERF73, ERF8, ERL1, ERS2, Erv1, ESB1, ESC, ESE2, ESE3, ESK1, ESL1, ESP, ESR1, ET2, ETC1, ETO1, ETR2, EULS3, EXL4, EXLA3, EXO, EXO70A1,
EXO70D1, EXO70D2, EXO70E1, EXO70E2, EXO70G1, EXO70H1, EXO70H3, EXO70H5, EXPA10, EXPA16, EXPA17, EXPA18, EXPA2, EXPA23, EXPA7, EXPA9, EXPB2, EXPB6, F3H, F8H, FAC1, FACT, FAD2, FAD6, FAF1,
FAH1, FAR1, FAR5, FAR7, FAR8, FAS1, FaTA, FBA8, FBH1, FBL17, FBS1, FBS4, FCA, FdC1, FdC2, FDH, FDM2, FER, FER4, FEZ, FH4, Fh5, FH6, FH8, FHY3,
FIB2, FIM5, FIO1, FIP37, FIS1B, FIS2, FKGP, FLA13, FLA15, FLA18, FLA5, FLA7, FLC, FLS5, FMA, FMO, FMO GS-OX1, FMO GS-OX2, FMO GS-OX4, FMO GS-OX5, FOLB1, FOLB2, FOLB3, FOP1, FPA,
FQR1, FRA1, FRA8, FRB1, FRI, FRO1, FRO2, FRU, FSD1, FSD2, FT, FT1, FTM1, FTRA2, ftsh7, FU, FUG1, FUS6, FUS9, FUT10, FUT11, FUT12, FUT3, FUT8, FUT9,
FVE, FYD, G18E, G18F, G6PD1, G6PD5, GA1, GA20OX1, GA20OX3, GA20OX4, GA2OX7, GA2OX8, GA3, GA3OX2, GA3OX3, GA3OX4, GAD3, GAE1, GAE2, GAE3, GAE5, GAE6, GALK, GALS3, GAMMA-H2AX,
GAMMA-TIP, GAMT1, GAMT2, GAS41, GASA2, GASA5, GATA1, GATA14, GATA19, GATA27, GATL10, GATL3, GATL5, GATL7, GAUT1, GAUT14, GAUT15, GAUT6, GAUT9, GB2, GBF1, GBF2, GBF6, GBSS1, GDAP1,
GDH1, GDI1, GDI2, GDPD2, GDU2, GDU3, GER1, GEX3, GF14 PHI, GFAT, GGH3, GGP1, GGPS2, GGT2, GGT4, GH3.17, GH9A1, GH9B1, GH9B10, GH9B12, GH9B17, GH9B18, GH9B5, GH9B7, GH9B8,
GH9C2, GHS1, GI, GID1A, GID1C, GIF2, GILT, GIP1, GL2, GLC, GLCAK, GLDP1, GLE1, GLL22, GLN1.3, GLP5, GLP8, GLP9, GLR1.4, GLR2, GLR2.4, GLR2.5, GLR2.6, GLR2.9, GLR5,
GLT1, GLTP1, GLTP2, GLTP3, GLUR2, GLX2-1, GLX2-4, GLX2-5, GMD1, GME, GMII, GN, GNL2, GOA, GolS2, GolS3, GolS4, GolS7, GONST1, GONST3, GONST4, GOS12, GPAT3, GPAT4, GPAT6,
GPAT7, GPAT9, GPDHp, GPT1, GPT2, GPX1, GR1, GRF1, GRF11, GRF2, GRF3, GRF4, GRF8, GRF9, GRH1, GRI, GRIK1, GRL, GRP-3, GRP4, GRP5, GRP9, GRX480, GRXS17, GS2,
GSA1, GSH1, GSH2, GSK1, GSL03, GSL04, GSL05, GSL12, GSL8, GSR 1, GSTF10, GSTF11, GSTF14, GSTF4, GSTF6, GSTU19, GSTU22, GSTU26, GSTU27, GSTU3, GSTU4, GSTU5, GT18, GT2, GT72B1,
GTA2, GTB1, GTE4, GTE7, GTG1, GTL1, GTR2, GulLO2, GUS2, GUS3, GUT2, GYRB3, HA1, HA11, HA2, HA3, HA4, HA9, HAF2, HAG1, HAI1, HAI2, HAM2, Haspin, HAT1,
HAT22, HAT9, HB-12, HB-2, HB-3, HB-7, HB17, HB21, HB22, HB24, HB25, HB28, HB32, HB33, HB40, HB52, HB6, HCA2, HCC2, HCF101, HCF106, HCF153, HCF164, HCS1, HD2B,
HD2C, HDA15, HDA6, HDA7, HDG11, HDG2, HDG3, HDG8, HDG9, HDK, HDT4, HEMA1, HEMG2, HEN1, HERK1, HESO1, HEXO2, HEXO3, HFR1, HGL1, HHP5, HINT3, HIPP21, HIPP22, HIPP25,
HIT3, HK5, HKL3, HLS1, HMA3, HMA5, HMGB2, HMGB3, HMGS, HO2, HO4, HOL2, HON4, HON5, Hop2, HP6, HPR3, HPT1, HR1, HR4, HRS1, HS1, HSD5, HSD6, HSFA1D,
HSFA6B, HSFB3, HSFC1, HSL1, HSP101, HSP17.4, HSP70, Hsp89.1, HSP91, HTA12, HTA13, HTA6, HTA7, HTB11, HTH, HUB2, HVA22C, HVA22D, HVA22F, HVA22H, HVT1, HWS, HXK1, HXK2, HXK3,
HY2, HYD1, HYL1, IAA10, IAA11, IAA14, IAA15, IAA16, IAA2, IAA20, IAA30, IAA31, IAA33, IAA7, IAA9, IAMT1, IBH1, IBM1, IBR3, IBR5, ICDH, ICE1, ICK3, ICK6, ICS2,
IDD11, IDH-IV, IDH1, IDL1, IDL3, IDL4, IDL5, IGMT1, IGMT2, IGPD, IIL1, IKU2, ILA, ILL5, ILL6, ILP1, ILR1, IM, IMPA-5, ING1, INH3, INT1, INT2, INT4, INVH,
IOS1, IPK1, IPK2a, IPP1, IPT1, IPT5, IQD1, IQD13, IQD16, IQD19, iqd2, IQD27, IQD28, IQD29, IQD31, iqd32, IQD5, iqd9, IRE, IRE1A, IRT1, IRT2, IRX14, IRX14-L, IRX15,
IRX15-L, IRX9, IRX9-L, ISU1, ISU2, J11, J8, JAL22, JAL33, JAZ1, JAZ11, JAZ3, JAZ6, JAZ8, JKD, JMJ14, KAN, KAPP, KAS III, KAT5, KCO1, KCO2, KCR2, KCS17, KCS2,
KCS20, KCS5, KEA2, KEA4, KICP-02, Kin3, KING1, KLCR2, KMS1, KNAT1, KNAT2, KNAT7, KNATM, KNU, KOB1, KOM, KP1, KRP2, KRP6, KT1, KT2/3, KU70, KUP10, KUP6, KUP9,
La1, LAC10, LAC12, LAC2, LAC5, LAC7, LAC8, LACS2, LACS4, LACS9, LAF1, LAG13, LARP1a, LARP1b, LAS, LAS1, LAX2, LAX3, LAZ5, LBA1, LBD10, LBD11, LBD14, LBD20, LBD21,
LBD23, LBD25, LBD27, LBD29, LBD32, LBD37, LBD40, LBD41, LBD8, LBD9, LCD, LCR, LCR1, LCR12, LCR13, LCR20, LCR21, LCR22, LCR23, LCR24, LCR26, LCR28, LCR29, LCR30, LCR32,
LCR34, LCR35, LCR36, LCR38, LCR40, LCR41, LCR42, LCR45, LCR47, LCR51, LCR54, LCR60, LCR63, LCR67, LCR69, LCR7, LCR72, LCR73, LCR76, LCR8, LCR81, LCR85, LCR86, LCV1, LDL3,
LEA18, LEA3, LEC1, LEC2, LEJ2, LEP, LETM2, LEW3, LGT8, LGT9, LHCA3, LHCB2.1, LHCB3, LHCB4.1, LHT1, LHT7, LHY, LIG6, LigB, LIN2, LINC1, LINC2, LINC4, LNG1, LNG2,
LOG8, LOG9, LOH2, LOL1, LON2, LON3, LOS1, LOX2, LP1, LPA1, LPLAT2, LPP2, LPP4, LPPepsilon1, LPPepsilon2, LPR1, LpxD1, LRB1, LRL1, LRP1, LRX2, LSD1, LSH2, LSH4, LSH5,
LSH7, LSH9, LSM1B, LSM3A, LSMT-L, LSP1, LSU1, LSU3, LTP12, LTP3, LTP4, LTP6, LUH, LUL1, LUL3, LUL4, LUP1, LURE1.1, LURE1.5, LYK3, LysoPL2, M10, M17, MAC3B, MAD1,
MAD2, MAF1, MAG1, MAG2, MAKR1, MAKR2, MAKR3, MAKR4, MAKR6, MAM1, maMYB, MAN1, MAN2, MAN7, MAP18, MAP1B, MAP1C, MAP1D, MAP2A, MAP3KA, MAP65-5, MAP65-7, MAP65-9, MAP70-1, MAP70-2,
MAP70-4, MAP70-5, MAPKKK14, MAPKKK15, MAPKKK16, MAPKKK19, MAPKKK20, MAPKKK21, MAPKKK6, MAPKKK7, MAPR2, MAX2, MBD1, MBD10, MBD13, MBD6, MBD7, MBD9, MBF1B, MC3, MC5, MC6, MC7, MC8, MC9,
MCM5, MCT1, MCT2, MDAR4, MDHAR, MDO1, MDP40, MEA, MEB2, MED32, MED6, MEE12, MEE13, MEE15, MEE20, MEE23, MEE27, MEE47, MEE56, MEE59, MEE62, MEE9, MEF22, MEF29, MEK1,
MEMB12, MENG, MEO, MES10, MES16, MES17, MES4, MES5, MGDC, MGT2, MGT9, MHX, MIOX1, MIOX4, MIPS1, MIPS3, MIR156d, MIR157c, MIR159b, MIR159c, MIR164c, MIR165b, MIR166a, MIR166d, MIR166f,
MIR167a, MIR167c, MIR167d, MIR168a, MIR169e, MIR169g, MIR172b, MIR172e, MIR390a, MIR393b, MIR395c, MIR395d, MIR396a, MIR397b, MIR399a, MIR399b, MIR403, MIR405d, MIR406, MIR407, MIR414, MIR416, MIR417, MIR775, MIR822,
MIR823, MIR824, MIR829, MIR830, MIR834, MIR835, MIR839, MIR842, MIR845a, MIR845b, MIR846, MIR849, MIR857, MIR866, MIR869, MIRO3, MIS12, MKK5, MKK7, MKP1, MKS1, ML2, ML4, MLO1, MLO11,
MLO14, MLO3, MLO7, MLP165, MLP168, MLP28, MLP329, MLP34, MLP423, mMDH2, MMP, MMT, MMZ1, MNP, MNS3, MORF3, MOT1, MPK14, MPK16, MPK17, MPK19, MPK2, MPK20, MPK3, MPK7,
MPK9, MPPalpha, MPPBETA, MRB1, MRPL11, MS1, MS2, MSBP1, MSH5, MSI3, MSL10, MSL6, MSL9, MSP2, MSR1, MSR2, MSRB3, mtACP3, MTHFR2, mtHsc70-1, mtLPD1, mtLPD2, MTM1, MTM2, MTN1,
MTO3, MTPB1, MUB1, MUB5, MUB6, MUM2, MUM4, MUR1, MUR3, MUR4, MURE, MYB1, MYB100, MYB105, MYB106, MYB108, MYB11, MYB112, MYB113, MYB115, MYB116, MYB117, MYB12, MYB121, MYB122,
MYB2, MYB21, MYB22, MYB24, MYB25, MYB27, MYB3, MYB305, MYB33, MYB36, MYB3R-3, MYB4, MYB40, MYB42, MYB47, MYB5, MYB55, MYB57, MYB58, MYB6, MYB60, MYB63, MYB64, MYB65, MYB66,
MYB67, MYB68, MYB69, MYB70, MYB72, MYB73, MYB74, MYB76, MYB79, MYB81, MYB84, MYB85, MYB86, MYB87, MYB89, MYB9, MYB94, MYB96, MYB98, MYB99, MYBR1, MYC2, MYC3, MYC4, NAC001,
NAC006, NAC011, NAC015, NAC032, NAC038, NAC041, NAC042, NAC044, NAC045, NAC050, NAC064, NAC067, NAC069, NAC070, NAC074, NAC080, NAC082, NAC083, NAC089, NAC090, NAC095, NAC1, NAC100, NAC2, NAC6,
NACA2, NADP-ME2, NAF1, NAI2, NAKR2, NAM, NANA, NAP, NAP12, NAPRT1, NAPRT2, NAS1, NAS4, NCED2, NCED6, NdhS, NDL1, NDPK3, NDT1, NEK1, NEK6, NET1A, NET1C, NET4A, NF-YA10,
NF-YA3, NF-YA4, NF-YA7, NF-YA8, NF-YA9, NF-YB1, NF-YB10, NF-YB2, NF-YB4, NF-YB8, NF-YC6, NF-YC8, NF-YC9, NFU2, NFU3, NG1, NGA1, NGA3, NGA4, NHD1, NHL2, NHL3, NHL8, NHX1, NHX3,
NHX5, NIA2, NiaP, NIC1, NIG, NIK2, NIP1, NIP2, NIP3;1, NIP4;2, NIP5;1, NIR1, NIT3, NIT4, NLP7, nMAT1, NMD3, NMNAT, NOI, nPAP, NPC1, NPC3, NPG1, NPGR2, NPH4,
NPR1, NPR3, NPSN11, NPU, NPY2, NQR, NRB4, NRP2, NRPA1, NRPB3, NRPB4, NRPD1A, NRPD2A, NRPE3B, NRPE7, NRS/ER, NRT1.6, NRT1.8, NRT2.2, NRT2.3, NRT2.4, NRT2.6, NS1, NS2, NSF,
NSH3, NSL1, NST1, NTF2B, NTL8, NTMC2T4, NTMC2T6.1, NTRA, NTT, NUA, NUB, NUC, NUDT18, NUDT8, NUDX1, NUDX13, NUDX25, NUDX27, OASA1, OBE2, OBP1, OBP2, OCT2, OCT4, OCT5,
OCT6, OEP37, OEP80, OFP1, OFP11, OFP12, OFP2, OLEO4, OMR1, OMT1, OMTF3, OPS, OPT2, OPT6, OPT8, ORC3, ORP1B, ORP1C, ORP1D, ORP2A, ORP3C, ORP4A, ORP4B, ORTHL, OSB3,
OSM34, OST1, OTP51, OTP82, OXP1, OZF1, OZF2, P4H5, P58IPK, P5CS2, PA200, PAB2, PAB3, PAB5, PAD3, PAE2, PAF1, PAF2, PAG1, PAH2, PAL2, PAL4, PAN, PAO2, PAO4,
PAO5, PAP1, PAP11, PAP13, PAP15, PAP18, PAP19, PAP20, PAP26, PAP29, PAP6, PAP9, PAPS3, PAR1, PAR2, PARP1, PARVUS, PAS1, PAT1, PATL2, PBB2, PBP1, pBRP2, PC1, PCAP1,
PCFS4, PCK1, PCK2, PCN, PCS1, PDC3, PDCB3, PDE135, PDE149, PDE329, PDF1.2c, PDF1.4, PDF1A, PDF2, PDH-E1 BETA, PDIL1-2, PDIL1-3, PDIL1-4, PDIL1-5, PDIL1-6, PDLP1, PDLP2, PDLP3, PDLP6, PDLP7,
PE11, PELPK2, PEN1, PEN2, PEP7, PEPR1, PEPR2, PERK1, PERK13, PERK4, PERK8, PERK9, PES1, PETC, PEX11C, PEX6, PFA-DSP4, PFD5, PFD6, PFI, PFK6, PFN2, PGAZAT, PGDH, PGGT-I,
PGI1, PGL34, PGL4, PGM2, PGM3, PGN, PGR3, PGR7, PGSIP4, PGSIP5, PGSIP7, PHB2, PHE1, PHI-1, PHL1, PHOS34, Phox1, PHP, PHS1, PHT3;2, PHT4;3, PHT4;6, PHV, PHYC, PHYLLO,
PI, PI-4KBETA1, PIE1, PIF3, PIF4, PIL5, PIMT2, PIN6, PIP1;5, PIP1A, PIP1B, PIP2;4, PIP2B, PIP3, PIP5K1, PIP5K2, PIP5K4, PIP5K9, PIPK10, PIRL1, PIRL4, PIRL5, PIRL6, PIRL7, PIRL8,
PIRL9, PIT1, PK3, PKL, PKP-ALPHA, PKR2, PKS1, PKT3, PKT4, PLA2-ALPHA, PLAT1, PLC9, PLDALPHA1, PLDEPSILON, PLDGAMMA1, PLDGAMMA3, PLE, PLIM2c, PLL1, PLL3, PLP1, PLP6, PLP9, PLPB, PLS,
Plsp2A, PLT1, PMAT1, PME1, PME3, PME44, PME7, PMEAMT, PMEI1, PMI2, PMSR3, PMT5, PMT6, PNC2, PNG1, PNM1, PnsB3, PnsB5, PnsL1, POB1, POK1, POLA3, POLD4, POLGAMMA2, POP2,
PP2-A13, PP2-A6, PP2-A7, PP2-A8, PP2-B12, PP2-B14, PP2-B2, PP2-B4, PP2-B5, PP2A, PP2A-1, PP2A-2, PP2A-4, PP2C74, PP2CA, PP2CG1, PP5.2, PPa4, PPa5, PPC1, PPC3, PPC4, PPCK2, PPD1, PPDK,
PPI2, PPOX, PPR40, PPR596, PPX2, PRA1.B2, PRA1.G2, PRA1.H, PRA7, PRA8, PRAF1, PRB1, PREP2, PRF1, PRF5, PRK4, PRL1, PRMT4A, PRMT6, PROPEP2, PROPEP4, PROPEP6, PRORP3, PROT2, PRR2,
PRS, PRSL1, PRT1, Prx37, PS1, PS2, PSAE-1, PSAK, PSB28, PSBR, PSBY, PSD, PSD3, PSI-P, PSK1, PSK3, PSK6, PSKR1, PSKR2, PSRP6, PSS1, PSY, PTB1, PTB3, PTI1-4,
PTP1, PTR1, PTR3, PTR4, PTR5, PUB13, PUB15, PUB19, PUB29, PUB45, PUB9, PUCHI, PUM10, PUM13, PUM14, PUM15, PUM17, PUM20, PUM4, PUM6, PUM7, PUM9, PUMP1, PUP11, PUP17,
PUP3, PUP4, PUT5, PUX2, PUX4, PVA12, PXN, PYD1, PYD4, PYL2, QKY, QRT1, QRT2, QRT3, QS, QUL1, QUL2, QWRF2, QWRF4, QWRF6, QWRF8, RAB7A, RAB8C, RABA2b, RABA5b,
RABA5d, RABA5E, RABB1a, RABC2A, RABG1, RABG3d, RABG3E, RABH1c, RAC2, RAD23B, RAD52-1, RALF1, RALFL10, RALFL12, RALFL13, RALFL14, RALFL16, RALFL20, RALFL21, RALFL22, RALFL24, RALFL26, RALFL34, RALFL7, RAN1,
RAN4, RANGAP2, RAP, RAP2.10, RAP2.2, RAP2.4, RAP2.9, RAPTOR1, RAX2, RBCS2B, RBE, RBK2, RBL, RBL1, RBL13, RBL2, RBL4, RBOH F, RBOHA, RBOHB, RBOHD, RBP31, RBP45A, RBP47C, RCA,
RCAR1, RCF3, RCI2B, RCI3, RCY1, RD2, RD20, RD21B, RECA3, RECQL2, REF6, REM22, REN1, RER1B, REV, RFNR2, RFO1, RGE1, RGF1, RGF7, RGL1, RGL2, RGP1, RGP2, RGXT1,
RGXT3, RH20, RH39, RH8, RHA1, RHA2A, RHA2B, RHA3B, RHB1A, RHC2A, RHD1, RHD4, RHD6, RHM1, RHS13, RHS14, RHS17, RHS18, RHS19, RIC10, RIC4, RIC6, RIE1, RIK, RIN13,
RIN4, RING, RING1A, RIP3, RK3, RKD1, RKD2, RKD3, RKD4, RKL1, RKP, RL3, RL6, RLK, RLK4, RLK902, RLP2, RLP31, RLP34, RLP39, RLP4, RLP42, RLP44, RLP46, RLP5,
RLP51, RLP55, RLP9, RMA1, RMR1, RNS1, ROC5, ROC7, ROP1, ROPGAP3, ROPGEF1, ROPGEF10, ROPGEF11, ROPGEF12, ROPGEF13, ROPGEF3, ROPGEF4, ROPGEF5, ROPGEF7, ROS4, ROT3, ROT4, RP1, RPA, RPA1A,
RPA70C, RPA70D, RPAC43, RPF1, RPI2, RPL12-A, RPL18, RPL21C, RPL34, RPL3B, RPN12b, RPN13, RPP27, RPS15AD, RPS18C, RPS5A, RPS5B, RPSAb, RPT2, RPT2b, RPT6A, RR1, RR12, RR13, RR21,
RR23, RR24, RRA2, RRF, RRP41, RRP41L, RRTF1, RS2Z32, RSH1, RSH2, RSH3, RSL2, RSL4, RSR4, RTE1, RTFL10, RTFL12, RTFL14, RTFL15, RTFL19, RTFL2, RTFL20, RTFL3, RTFL4, RTFL5,
RTFL6, RTFL8, RTL1, RTNLB13, RTV1, RUG3, RVE2, RWA1, RWA2, RWA4, RWP1, RXF12, SAB, SAC51, SAD1, SAG12, SAG13, SAG20, SAG21, SAG24, SAH7, SAL2, SAMC1, SAMC2, SAMDC,
SAMTL, SAP, SAP10, SAP130b, SAP7, SAR2, SARK, SAY1, SBE2.1, SBH2, SBP1, SBP3, SBT4.13, SBT5.4, SC3, SCA3, SCAMP3, SCAMP4, SCAMP5, SCL13, SCL14, SCL30A, SCL33, SCL8, SCN1,
SCO1, SCO3, SCP2, scpl10, SCPL11, SCPL12, scpl21, scpl22, SCPL27, SCPL32, scpl36, scpl44, scpl5, SCRL12, SCRL14, SCRL15, SCRL16, SCRL17, SCRL19, SCRL24, SCRL26, SCRL27, SCRL3, SCRL4, SCRL6,
SCRL8, SD2-5, SDE3, SDG11, SDG21, SDG25, SDG35, SDG4, SDG40, SDH2-2, SDH2-3, SDH8, SDHAF2, SDP6, SDR1, SDR2, SDR4, SDRB, SEC, SEC1B, SEC61 BETA, SECE1, SEH, SEH1H, SEN2,
SERAT2;1, SERPIN1, SESA4, SEX4, SFC, SFH3, SFR2, SFR6, SGF29a, SGP2, SGR5, SGS3, SHA, SHA1, SHB, SHB1, SHH1, SHI, SHM1, SHM4, SHP2, SHV3, SHW1, SIGE, SIGF,
SIP1A, SIP2;1, SIR, SIS3, SK 11, SK1, SK11, SK12, SK14, SK16, SK19, SK2, SK21, SK3, SK32, SKdZeta, SKIP2, SKOR, SKP2B, sks13, sks16, sks18, SKS2, sks5, SKS6,
sks7, SKU5, SLAH1, SLD1, SLOMO, SLP2, SLP3, SMAP1, SMB, SMG7, SMO1-1, SMT1, SMT3, SNC1, SNF7.1, SNF7.2, SNL3, SNL4, SNL5, SNL6, SnRK1.3, SNRK2.5, SNRK2.7, SNX1, SOB3,
SOG1, SOL1, SOM, SON1, SOS4, SOS5, SOT16, SOT7, SP1L5, SPA1, SPA2, SPD1, SPH1, SPL, SPL11, SPL14, SPO11-2, SPP, SPP1, SPPL1, SPR1, SPS1F, SPS2, SPS2F, SPT16,
SPT42, SPX4, SPY, SQD2, SQE2, SQN, SQP1, SQS1, SR34a, SRF3, SRF6, SRF7, SRF8, SRO1, SRO4, SRO5, SRS4, SRS5, SRT1, SS1, SS2, SS3, SSI2, SSL1, SSP4b,
ST4B, STI, STK, STN7, STOP1, STP1, STP2, STP4, STS, STY1, STY2, STY46, STY8, SUB, SUC2, SUC5, SUC7, SUF4, SUFE2, SULTR1;1, SULTR2;1, SULTR3;4, SULTR4;1, SULTR4;2, SUN1,
SUP, SUR1, SUS1, SUS4, SUS5, SUS6, SUT2, SUT4, SUV2, SUVH2, SUVH5, SUVR2, SUVR4, SVB, SVL1, SVL2, SWEET11, SWEET12, SWEET13, SWEET14, SWEET16, SWEET17, SWEET2, SWEET4, SWEET6,
SWEET7, SWEET8, SWEETIE, SWI1, SWN, SWP, SYN2, SYNC1, SYP132, SYP21, SYP23, SYP32, SYP52, TAA1, TADA, TAF4B, TAF7, TAG1, TAR1, TAS3b, TAT3, TAT7, TBL10, TBL12, TBL14,
TBL15, TBL16, TBL18, TBL19, TBL2, TBL23, TBL24, TBL25, TBL27, TBL3, TBL33, TBL34, TBL36, TBL37, TBL38, TBL39, TBL41, TBL43, TBL6, TBL7, TBL9, TBP1, TBP2, TCP14, TCP20,
TCP24, TCP8, TCX2, TDP1, TDR1, TED3, TES, TET11, TET13, TET4, TET5, TET8, TET9, TFIIIA, TFL1, TGA1, TGA3, TGA4, TGA7, TH7, THAS1, THE1, THX, THY-2, TIC110,
Tic20-IV, TIC55-II, TIF3C2, TIFY10B, TIFY8, TIM, TIM23-3, TIM9, TINY2, TIP1;3, TIR1, TK1a, TKI1, TKPR2, TL29, TLL1, TLP10, TLP11, TLP18.3, TLP2, TLP6, TMK1, TMO6, tny, TOC1,
TOC64-III, TOC64-V, TOC75-IV, TOE2, TOM3, TOM6, TON1A, TOP1ALPHA, TOPP1, TOPP3, TOPP5, TOPP8, TOPP9, TOR, TOR1, TPK2, TPK4, TPP2, TPPB, TPPD, TPR1, TPR12, TPR2, TPR3, TPR7,
TPS02, TPS10, TPS12, TPS13, TPS14, TPS4, TPS5, TPS8, TPS9, TPST, TPX2, TRA2, TRB1, TRFL1, TRFL4, TRI, TRM10, TRM11, TRM17, TRM19, TRM21, TRM23, TRM26, TRM28, TRM33,
TRM34, TRN1, TRN2, TRO, TRP1, TRX5, TRXF1, TRY, TRZ1, TRZ4, TS1, TSB2, TSC10A, TSC10B, TSD2, TSF, TSK, TSL, TSM1, TT1, TT16, TTA1, TTG1, TTG2, TTL1,
TTL3, TTL4, TTN7, TUA1, TUA3, TUA5, TUB4, TUB9, TUBG1, TUF, TXR1, U12, UBA1, UBA2A, UBC13, UBC22, UBC25, UBC27, UBC3, UBC31, UBC34, UBC35, UBC37, UBC4, UBC8,
UBC9, UBP12, UBP15, UBP18, UBP19, UBP20, UBP23, UBP3, UBP4, UBP9, UBQ14, UBQ8, UCL1, UCNL, UCP3, UCP5, UEV1D-4, UGD1, UGD3, UGE3, UGE5, UGT71B1, UGT71C3, UGT71C5, UGT71D1,
UGT72E2, UGT72E3, UGT73B2, UGT73B5, UGT73C2, UGT74E2, UGT75B2, UGT76C2, UGT78D1, UGT84A4, UGT84B2, UGT85A1, UGT88A1, UK/UPRT1, ULT2, UMAMIT11, UMAMIT13, UMAMIT19, UMAMIT21, UMAMIT22, UMAMIT25, UMAMIT29, UMAMIT3, UMAMIT30, UMAMIT31,
UMAMIT32, UMAMIT34, UMAMIT35, UMAMIT36, UMAMIT37, UMAMIT38, UMAMIT4, UMAMIT41, UMAMIT43-psi, UMAMIT46, UMAMIT6, UNE1, UNE11, UNE12, UNE4, UNE9, UPB1, UPL4, UPL5, UPL7, UPS5, URH1, URO, UTR6, UVI4,
UVR3, UXS1, UXS3, UXS5, VAB2, VAB3, VAG2, VAMP721, VAMP725, VAMP726, VAR1, VCL1, VDAC2, VDAC5, VEL1, VEP1, VGDH1, VGDH2, VGT1, VHA-A1, VHA-A2, VHP2;2, VIIIA, VIM1, VIM2,
VIM3, VIM4, VIN3, VIP5, VIT1, VLN3, VLN4, VPS11, VPS15, VPS2.3, VPS24.1, VPS45, VPS46.1, VPS60.2, VRN1, VSR1, VSR2, VSR4, VSR6, VTC2, VTC4, VTC5, VTI13, WAG1, WAG2,
WAK1, WAKL1, WAVE5, WAVH2, WCRKC1, WDL1, WEE1, WES1, WHY3, WIH2, WIN1, WIN2, WIP2, WIP3, WIP4, WIP5, WIT2, WLIM2a, WNK2, WOX14, WOX7, WPP2, WRI1, WRI4, WRKY10,
WRKY11, WRKY12, WRKY15, WRKY18, WRKY21, WRKY24, WRKY28, WRKY3, WRKY36, WRKY38, WRKY39, WRKY40, WRKY41, WRKY46, WRKY47, WRKY49, WRKY51, WRKY53, WRKY54, WRKY58, WRKY59, WRKY61, WRKY65, WRKY69, WRKY74,
WSD1, WSIP2, XBAT32, XCP2, XCT, XERICO, XGD1, XI-I, XID, XIG, XK-2, XLG3, XPB2, XPL1, XPO1A, XPO1B, XRCC4, XRI1, XT2, XTH1, XTH11, XTH14, XTH16, XTH17, XTH18,
XTH2, XTH20, XTH21, XTH24, XTH28, XTH32, XTH33, XTH4, XTH6, XTH8, XW6, XYL1, XYP2, YAB5, YLMG1-1, YLMG1-2, YLS7, YSL3, YSL4, YSL5, YSL6, YSL7, YUC1, YUC11, YUC2,
YUC4, YUC5, YUC6, YUC7, YUC8, YUC9, YY1, ZAT, ZCF37, ZCF61, ZF1, ZF14, ZF2, ZF3, ZFHD1, ZFN2, ZFP10, ZFP4, ZFP5, ZFP6, ZIF1, ZIFL2, ZIP2, ZIP3, ZIP6,
ZIP7, ZW2, ZYP1b
